Organism: Caenorhabditis elegans
Source: Alliance of Genome Resources disease annotations
Evidence codes: IEA electronic annotation

Associated genes (1):
- tim-1 (Protein timeless homolog): implicated via orthology, IEA based on TIMELESS (Hsa)

Disease: advanced sleep phase syndrome 4
An advanced sleep phase syndrome that has material basis in heterozygous mutation in the TIMELESS gene on chromosome 12q13.
Identifier: DOID:0061006
Synonyms: Advanced Sleep Phase Syndrome 4, Familial; FASPS4
Parent terms: is a advanced sleep phase syndrome
